KDM4C (lysine demethylase 4C) (part 2 of 3)
Homo sapiens, TFLink, small- and large-scale evidence

Targets, continued:
OGFOD3 BRD3 CCDC14 STT3A CHERP EIF5A MRM2 PKNOX1 SLC2A13 FZD9 CCZ1B ATP23 MPND CCDC87 USP31 WIPI2 CNIH4 RASGRP2 RAB27B DOLK ZNF461 KCNAB3 PTPRA RPTOR MATR3
RPS6KB1 PTPRF NDRG3 RMND5B MDFI STAT2 TALDO1 CTSC COX6C WNK3 ZNF302 EHD2 TRIM6 PCID2 CMTM2 REV1 ZNF786 EPS15L1 THADA SSBP2 EDRF1 ADIPOR1 TPRG1L CENPQ NUDC
SEC23B CHPF2 PUM1 UQCC1 GOSR2 METTL21A GLDC ZDHHC24 ZNF41 ZNF484 BIRC6 RCC2 PBK RLN2 MBD3L1 TMEM87B CPAP IFNGR1 PAK4 PCMTD2 THSD7A SLFN11 DDX31 CT62 PRMT7
PIGQ CUL5 KCNJ4 IFT20 AP3B2 ELOVL7 ST3GAL4 SKIL CYB5R5 CDC37 ZHX1-C8orf76 PAM16 TMEM259 PRKAR1A KPNB1 ZNF764 ERFE MINPP1 NDUFA7 DDX49 WDR46 TIMM13 ZFTRAF1 TICAM2 DRC4
EGR1 ADAM19 LRR1 LGR4 MAP7 ZNF154 ATP6V0E2 PROX1 TGOLN2 DSN1 FKBP4 SCAMP2 PYROXD1 FBXO9 C19orf53 ADAMTSL3 IFT38 CYRIB MRPL14 PDCL3 SAP130 STN1 EGR2 SEZ6L LRPAP1
DEPDC7 LTO1 TONSL CCDC18 LYRM7 LRFN3 PRKAR2A JUP POLL ATP6V1G1 PKIG OTUD7A METTL23 STARD8 LUZP1 ZNF655 RPS28 LAMB1 SMU1 ERAL1 CCP110 VAC14 USP32 TLCD3A GTF2IRD1
CCNQ DUSP1 POP1 IFT54 CDKN3 TOPBP1 NEK8 ANAPC5 AP5B1 ZNF627 CCDC28A-AS1 RAB3IL1 RIMS3 TDRKH RHPN2 AGPAT1 RNF31 TRMT112 SLC25A36 TTC23 SLC38A11 MROH8 MAFF ZNF488 ATAT1
MIEF1 ZNF292 ADAMTS1 HTATSF1 GRK3 MTERF3 ABCB10 SRP54 TARS1 PPP6R2 CDHR3 CPT2 ACTR6 RRP9 EML6 TMIE FBXO46 GDPD5 POLD1 SLC16A11 IFT140 CBX1 PPWD1 NONO RPS15
CARD8 SMYD5 DCAF1 SRSF7 SLC35F2 LENG8 MRPS2 GARRE1 MYORG CHRNA7 TEX261 CTDP1 GDAP1 MYLK3 PSMD11 BLOC1S2 ZNF837 SGF29 BCCIP CDK7 STK26 KPNA3 OSBPL1A CNN3 PCNT
MSX1 EIF4E2 PCTP WNT4 PPP1R21 DCTN4 EXOSC2 JPH1 NUDCD2 CLEC4D KIAA0930 ZNFX1 TIMM29 CLK2 SLC30A7 RFXAP CCDC66 GRTP1 EFCC1 SYPL2 RUFY2 EGR4 NAMPT CYBC1 CLCF1
PRKCI ZNF624 ZC3H8 STAM SCML2 GOLGA8B HIF1A GSTO1 GFPT1 ARPC5 XPNPEP3 CTNNA1 DUSP22 SLC25A25 CNOT9 ELAPOR2 DCAF7 MTRFR TTC9 MX1 INSR H2AC12 WWC1 CNGA4 EARS2
KCTD13 HARS2 DCLRE1A ETHE1 RRM2B NT5DC3 COMMD9 KLC4 GLYR1 EFNB1 IST1 CBX4 EXOC6 NAA38 ST13 MED8 NDUFA10 UBQLN4 FAM13B BOD1 CRB3 PARP10 P4HA3 INPPL1 TRIM25
FZD5 HAS3 TRAV7 DSC2 EFHB ZNF124 HECTD3 DHX34 DOCK9 PSMA4 TMEM164 SOCS3 AK9 ZNF263 RPL10L FRMD5 TOR2A NUDT1 CEP63 ZNF267 MRPS14 DYNLL2 FUT9 SIK3 NOP53
USP14 IRX4 NDUFB11 GATAD2A BICDL2 DCUN1D1 WTAP PRKCH PPIP5K2 ZDHHC23 ZNF282 VRK3 RIPK1 PTPN6 TRPM7 ACSF2 E2F7 NUP214 ITPRID2 PSMD5 PADI6 PSMD9 EEF2K HELQ NLGN2
ENKUR AP1S3 TFDP1 GPR137B EXD3 NAB2 MKI67 SRF LRTOMT NEDD1 TRIM9 TIMM17A YBX1 MORC1 ZNF784 JMY PPFIA2 KATNAL1 NEGR1 GARIN1A TIMELESS TYRO3 SH3BGRL2 MANF WNT10B
PDK2 LRRC40 ZFTA CARM1 USP12 SPHK1 TRIM21 AURKB UQCC3 RPN1 PCLO TERB2 TAB2 C10orf67 ANP32A CRADD FGD6 FBH1 PALS1 OTUD5 NMD3 SWI5 GSTCD IPO13 EMX1
EIF2S2 ACTG1 TMEM170B GOLPH3L SLC39A3 KLK8 STK38 RGS10 ASNS SEC24A DECR2 FOXRED2 TOP3B ARL4D TTC31 LARP6 MED25 KDSR TMEM168 PDXK ZNF211 PGM3 RPS9 ATXN7 ZNF644
CDK8 BNIP1 IGFBP7 PABPC1 SLC39A14 PAN2 AKR1D1 UBN1 UBE3A SLC25A11 AKAP7 ZMYND19 YIPF4 SNRPN ACOT11 HIVEP2 ABCC11 PTMS EPPK1 MOSMO LIN28B DEF6 POLR2J3 DNAJC28 STIP1
BAG1 TMC5 PIGN AURKAIP1 CTNNAL1 ZNF417 CCNG2 QPCTL ZDHHC9 CIC CACHD1 CD177 CBR3 UNKL WWTR1 TMEM179B CDK12 FDXR GPSM2 TPD52L1 KHSRP KDM3A SRGAP1 GTF2F2 VPS26A
KIAA1958 LRRC52 RAD52 OSBPL10 VAMP3 CEPT1 ATP10D DAGLB APOLD1 ATP6V0A2 TMEM201 STK3 H2AZ1 STXBP1 MOB3B RTF2 YIPF1 DHX35 BABAM2 SLC22A23 EXOSC1 PPIC TIAL1 TRIM23 CCNB2
AAMP IFT70A HNRNPL C11orf68 PLXNA2 HACL2 RDX ESYT2 SLC71A3P PM20D1 MRPL17 POLR2I AHSA1 BOLA1 ERBIN HSCB CPT1C SURF4 ARL4C PDP2 IRF2BP1 MOB1B ZNF284 PKD2 CMTR2
INAFM2 KCTD3 CASP6 ARHGAP10 PIP5K1B SLC6A16 ATG14 ARHGAP8 GRB2 DOP1A TANK CEP120 UQCR10 PTTG1IP RBM8A ZNF354A ST6GALNAC6 SCAF4 GABPB2 LYSMD1 KLHL23 ZFP1 GXYLT2 ARG2 TTC33
HEXIM2 PRDX3 NDUFB4 CCDC159 RAB25 TRAPPC14 SCPEP1 NUP54 DCTN6 PIGG KREMEN2 OLA1 FANCD2 UQCC2 POM121 KPNA4 TNFRSF10A PJA2 ZNF318 LMLN KRIT1 MEN1 EPG5 B3GNT3 ARPIN-AP3S2
CCNY RHBDF2 RCN2 FAM107B NT5DC2 NSD3 INO80 SERTAD3 RBM47 CEP85L USP28 ATP1B1 NUP205 RILPL2 IRS1 CHPF FAM229B ZNF675 LYN SLC2A4 CFL1 AK2 VRK1 MARVELD3 DEPDC5
ZC3H14 C1QL1 FGFR4 TRIM59 SRD5A1 CHST6 MAU2 PUS10 HRH1 MPI NLK MEIOC ZNF664 SPTB CYSRT1 GPR37 ETV6 AARD SIRT7 SLC35D4 RSF1 MADCAM1 CAPZB YIPF5 NBPF15
POLR2L SMIM1 BCL2L2 RAB11A FAM86C1P LRRC45 CENPK WDR59 WDR37 LRRC37A3 DDR1 GAS2L1 SH3GLB1 SPAG4 SHFL ATP6V1G2 TMOD3 LBX2 SECISBP2 METTL13 C1orf50 ZFYVE21 ANKRD13B GGA3 IGF2R
DEXI ZNF792 ZNF184 LHFPL2 BCS1L CDC14B DZANK1 MAL2 GAS2 NDUFV2 UBC PTBP1 KNSTRN AP3M2 PTER SMARCD2 ALDH3A2 VTI1B NAA80 CIRSR INO80B SNX15 ZNF2 DMGDH TMEM62
IBTK HYKK ENAH SH3YL1 RPL22L1 ZNF16 SPECC1 FGF2 OXCT1 CSPP1 ATP5MF ZSCAN23 FKBP7 SRPK2 NSMCE4A DKK3 NUDT19 SFT2D1 TSC22D4 AGAP3 TRAFD1 HIBCH FIP1L1 ZSWIM1 RHBDD2
PTPN13 EPB41L4A RPL32 UVSSA SEC22C EWSR1 AACS EXT1 ACAT1 EXOC4 ARIH1 RFC2 RIDA YES1 LRCH1 GSN FBXO21 UGP2 MTARC2 PRR14 NPEPPS PRKCA SKOR2 ADD1 DCTN3
PCGF3 STARD4 RAC1 MPHOSPH9 ENOSF1 ELAC1 SPAG1 NMRK1 GMIP PXDC1 RNF217 GALNT7 TUSC1 KCTD17 CFAP20DC GNA15 KMT2D PRAG1 COTL1 TNRC6B NIPA2 TBC1D2B LPIN3 ZSCAN26 KDM7A
PTGR2 GASK1B CARNMT1 ZNF416 TEX22 TMEM70 PIP5KL1 ZDHHC18 PSTPIP2 PSMG1 KLHL32 BTBD18 EIF3I MMS22L MIPOL1 SPCS2 CCDC9B TLE6 AMIGO1 VAMP2 SF3A1 CADM4 HASPIN PA2G4 TRMT1
FZD3 PRMT2IP MDM2 TMPO FDFT1 MIB1 NOPCHAP1 MIF4GD MAPK6 KRABD2 AMFR EFTUD2 PCM1 KIAA1671 SNRPA ARCN1 MTMR3 DIAPH3 COQ5 PTGES3 FXN CKLF-CMTM1 KLHDC2 NECAP2 DNAH11
ANKRD26 HAPSTR1 RAB23 DLGAP5 TRAK1 FRRS1 SRSF1 TTLL7 PROSER3 LIAS ECE1 ZRSR2 FICD ALKBH8 SAAL1 COG3 DAGLA RBM15 RPF1 BSN OXLD1 MAP3K9 NUS1 TBC1D24 PRKAB2
GNPAT BOP1 SLC22A5 VPS29 PPL ACBD3 LCA5 RHOA MZT1 RYBP PRDX6 APBA3 CDHR2 CNOT11 RNASEH2A ZNF529 EPC1 CSAD BORCS8 DHX32 METTL17 RIOX2 POGLUT3 PPP1R10 THAP5
MLYCD BICRA COP1 TM2D2 MORN2 RPP14 RIMOC1 ACHE TUBG2 ZFAND3 TRIM41 POLR2J2 PIK3C2B TRIP12 AASDHPPT KCTD11 PALS2 BET1L SMIM7 MTRF1 DCAKD SMDT1 FAM89B BTBD3 TRADD
ABCC10 DEUP1 CHUK C19orf25 SMAP1 SDC4 RMI1 TIMM23 SMURF2 C11orf96 SPRY4 HMGN1 AKT1S1 MTERF2 FHOD3 EVI5L SRSF3 CENPX BCKDHA TSC1 NEK7 SEC14L2 ZBTB8A MIS18A PIR
RRP8 KLF3 C8orf58 PRSS36 MTCL2 UBE2K ZFPM1 GOLPH3 TOMM6 LRRK1 WDR41 RPA3 C6orf141 REXO5 CENPT ADORA2A IGSF9B AEN B3GALNT2 ALPK1 RETSAT PEBP4 DNAJB2 TMED9 PLP2
YPEL5 PALB2 GCA TNNC1 SKI SINHCAF RBM42 MAF PPFIA1 ZNRD2 HERC5 ABCB6 EGLN3 LRPPRC ZNF446 FNBP4 PROP1 CYP26B1 LYRM9 INTS7 LEPR SMARCC2 PLEKHF2 EPS8 CEP250
SNX9 KLF16 NR3C2 MICOS10-NBL1 ABL2 C22orf46P PGS1 INKA1 COMMD1 OAZ1 CLCN5 ZBTB49 FBXW11 SPATA2 CHPT1 IFT88 KHDC1 NEURL1B SLC30A1 FABP5 SLC35A3 ZER1 RNGTT ATP5MK PROSER2
NPTN TEX264 ZMYND12 RPS6KB2 TGDS SLC12A6 CCNJ DDX25 PIK3CB ZNF549 PRR3 MAP2K5 MTO1 VPS72 LATS1 FRS3 FERMT2 TBCB HYAL2 CXCL16 TSFM GALNT12 INTS10 PARP4 FDX2
ITFG1 NOA1 MRPS15 GPR3 LYPD3 MVD LRP11 SLC29A1 CHD8 AKR1A1 KLHL42 GEN1 TMEM250 VPS11 ATAD2 BLTP1 TGFBR3 LDHB MAN1B1 KLK10 SCAMP4 UNC45A NDUFS3 KAT6A SERPINB8
RAB11FIP3 METTL26 TXNDC17 CTDNEP1 TRIM33 CEP19 SEPTIN2 OARD1 TCP11L1 HEATR1 COL18A1 ANKRD34A SHLD1 HNRNPAB ACAD10 MRPS35 FLYWCH2 ITGAE RNF220 AKAP12 TTC1 RAB19 MORN3 NR2F1 SNRNP48
COMT GHITM NDUFC2-KCTD14 BMAL2 DYRK3 ROCK2 RPL37 SENP3 SARS1 SPATA33 SH3BP2 SSPN MOB4 PLXNA3 HSDL2 BBS10 RBM28 SLC24A2 WDR4 NFYB COMMD10 SLC6A6 PPIL4 ZNF250 PSMC4
FXYD4 MCM6 CMTR1 HROB CYP27C1 PAK1 BLVRB CMYA5 EXOSC7 SIN3B IFNAR2 TMEM150C CCN3 LMNA ZNF14 UBE2L5 USPL1 AGO3 SQOR MPHOSPH6 RASAL2 DDX21 RWDD2B URB1 ABL1
FEM1A ZNF778 DDX52 ANKRD36 MKNK1 SPTSSA RHNO1 EBNA1BP2 SLC25A14 ABHD2 LRRC1 MED10 CISD2 STX2 ASH1L CSKMT KIAA0319L ASPHD2 SH3BP1 NBPF1 ZNF860 RPS23 SLC35A2 LAMC2 ACAP3
LYAR DYNC2I2 TRIM14 PNPLA6 SLC10A2 ATP7A HOOK1 RFC4 NDUFAF4 TXNDC16 FAM161A ZNF653 DCAF13 MED6 SMG9 PEX14 PIP4P2 WDPCP PANK4 HS3ST2 GGA1 LRP12 ERBB2 GSAP SEC16A
ZNF791 ZNF33A PGD SIRT2 TFDP2 CAMTA1 GIPC1 ZNF615 MBTPS1 BTG1 SMYD4 ACOT13 ARHGAP11A KLHL18 UNC93B1 GSTO2 ZMPSTE24 NRSN2 MOK ACTR8 PPP4R3B RUMY2 RAD51AP1 RREB1 NR1D2
MYL6B ZNF592 CBLB UBLCP1 CHCHD5 PWWP3A ZNF544 CTNNBL1 RPUSD3 CUL9 MUC12 CDK5 HSD17B7 SERINC4 GLOD4 UBE2J1 FKBP3 ID2 TSLIG1 ETS1 CKS1B CFL2 SCN7A PELI3 BIRC2
HACD1 ZNF805 LGALSL SLF1 ITGB8 CARHSP1 TRAPPC3 RPLP2 FTCDNL1 C15orf40 RND3 ABTB2 MYNN IDH1 FANCE AFAP1L1 PAK1IP1 ANKRD7 SLC6A9 GADD45B CNTN5 SWSAP1 REXO1 MRPL28 MFHAS1
EEIG1 RGS5 NGDN CAST VKORC1 NPIPB2 THAP4 LOXL2 DNAJA1 SELENOF ITGB1BP1 KLF14 IER3IP1 COQ3 INO80E CMTM5 FERRY3 KCTD5 ZFP2 MPP1 MACROD1 AHCYL1 SUMF2 PATZ1 SLC16A3
TMEM205 TMEM132A FBXL17 GNA12 CCNC AKAP17A POFUT1 TMCC1 BTF3L4 HSPE1 RALA PPFIA3 MPZL3 OCIAD2 MRTFA AGFG1 RPS15A RXRB PCED1B MAP4K3 PPP1R8 RNF103 GPS2 RPS14 MEGF8
MRPS18B MZT2B CFAP52 TJAP1 NRARP SOWAHB REXO4 MICB SNX5 SP7 WDR62 CIAO2A STC1 RBM22 GRHPR TMEM278 PRDX2 ZSCAN5A RAD54B SCRIB MAPKBP1 BTBD8 FAM13A NCKIPSD FAM171A1
SLC27A4 PDCD6IP ABT1 GTF2H5 KIF11 COQ10A TMEM186 MORC4 ITPK1 ADA ZNF518A MRPL20 ZMYND11 LSM14A KDM4A ZNF490 C9orf78 PSMA1 NDUFAF1 PGAP6 RGS19 GATD1 RPS7 PHKG2 KIF18A
PTP4A2 RANBP1 FAM91A1 MXD1 DAAM1 SLC35G6 ISY1 C2orf76 SMARCAD1 FBXL8 SMAD1 PIH1D1 FNDC8 PPP4R3A OR10AG1 STEAP1 ZKSCAN4 RNF151 PLEKHH3 NUDCD1 CDIP1 BICRAL TTBK2 ZNF511-PRAP1 VPS28
ICMT CASK PLBD2 DUSP4 BDNF FN1 SLC9A1 PRPF38A PAX9 PPP1R36 PI4KA PRDM2 ZSWIM9 SLC7A5 GMPR2 ARAP3 LZTS2 TAF1D PSMB10 ATXN1 DGAT1 SPTY2D1 DYNC2I1 CLDN23 PCSK5
TUBA1B IGF2BP2 MEIS2 GOT1 XPO7 MIGA1 RACGAP1 RAPGEF5 WDR89 CCDC85B AMOTL2 GLUL CLPTM1 SORCS2 SLC66A1LP ZNF37A TCEANC2 UBXN1 B4GALT7 SLC37A3 RANGAP1 MYCL TPBG FKBP2 ZNF512
GADD45GIP1 RUBCN OAZ3 SDCCAG8 MOSPD2 HIP1 ZBTB40 SRSF6 RABEP2 GET1 NOL3 ANKH ZNF514 SPRYD3 ZNF555 ELF4 TBCEL CDC25C ETNK2 MED13L ACTMAP CREB3L4 DLL3 NSA2 METTL18
PRPF40B XKRX TXNRD3 ARL6IP5 VPS35 DNMT3A ARSK LEMD2 RALB SATB2 ALG12 RFX2 PSMD7 FGGY CEP295 RAD23B PHF21A EIF5 PTPA APH1A SPDL1 BBS2 ZNF793 DHTKD1 SHMT2
ERCC3 TMEM8B SFI1 DTX2 NAAA PXMP2 RBIS SMC6 ZNF175 ALG6 CNTD1 WDSUB1 BAG5 SRP68 CCM2 GNG10 TRIM16L PABIR2 MED12 RIC3 DNAJC5 SLC22A6 DDX56 SLC31A1 POLR2K
POMT2 CD200 EHHADH PTCH1 PYGB ARHGEF10 EIF2B4 CSTF1 DNAH3 CGGBP1 NSG2 ACAD8 TERF2 KDM4D CD83 MUC6 ARFGEF3 USP10 SHB ZDHHC5 GBX1 EPHB6 MRPS28 CH25H TPD52L3
ZNF451 FBLN7 SRSF9 AVEN SLC38A10 TAOK1 MARCHF10 RAB1A NR4A1 PRXL2C GLI3 SUPT4H1 RUSF1 TPP2 TRAPPC6A AGBL3 FAM43A MORF4L1 DNAAF2 UPK1A WDR77 SIGMAR1 SEC63 C19orf73 SH3GL2
TLK2 ABCC9 CALU NCAPH2 FBXO44 NUP62 BLOC1S3 ZNF140 PPCDC DNAJC25 B9D2 TMEM91 RPS29 FGF9 KCTD6 ACVR1C MARVELD1 CLASP2 MED4 BBX PARP12 HAUS6 KDM5C GGPS1 RBM4B
CCNYL1 ANXA5 TEX28 PEX11B NAP1L5 STAT3 DPYSL2 NR3C1 ATP2A2 DPAGT1 CFAP97 ARHGAP11B MYO9A VPS13A SLC6A11 PIP4K2B STK32C PPP6R3 MXD3 HDAC9 MAPDA SH2D4A ZNF23 CCDC174 ZKSCAN8
DEAF1 RPL7L1 ZNF74 GLI4 CSNK1A1 ANAPC10 PAPSS1 ZFPM2 PVR ADHFE1 PDK4 CITED1 RDH13 MBP MYO5B EHBP1L1 DNAI1 TMEM67 FANCM PFDN6 LMX1B RBM43 TM9SF3 MAP3K13 SLC16A10
XRCC6 CDKAL1 PPP1R9B FAAP24 PTPN21 ABCC1 BRIP1 ACTB ACBD6 RFFL TIGD1 POLR3H RALGPS1 NLRP14 TSPYL1 ITGA2 DBNDD1 MBD1 ZFAND2A LPCAT3 RNF4 PANX2 SNX18 FAM53A UBE2F
CAPN12 L2HGDH S100A10 IFT74 ZNF217 MBNL3 CDCA4 MPC1 DKK1 TEKT1 ERG28 APTX MTRR GOLGB1 SNRNP40 NFRKB VHL CUEDC2 LCAT IFT70B KIF3A MRPL3 LMAN2 DGLUCY PARP3
FOXM1 PAIP1 MTAP SC5D PRDM4 TRUB1 UTP11 KIAA1328 RPP25L MYL12A NCOA4 ACTR5 DONSON PIKFYVE CWF19L2 SFXN2 ZNF688 MVB12A ERMARD PTHLH EZH1 VARS2 DAD1 RPL12 INO80D
INTS4 MMP2 TMEM170A PDS5A STEAP4 PGM1 UTP18 PGF XPO1 LPGAT1 PPP4R2 YPEL3 EIF1B LRFN4 PRKCE GLB1L RNF216 MPG PLD6 ZMYM4 RABL6 ULBP3 PPP2R1B SPACA5 STIM2
COQ4 ANKZF1 GCSH PHLDB3 DCTN2 STX17 YJU2B RWDD2A MTHFS TUBA4A HEPHL1 OCIAD1 EPM2A ZFP91-CNTF SUCLG2 SEPTIN8 ZNF77 CNBP ONECUT1 EDC3 SULF2 MTSS2 PNLDC1 ATAD2B TVP23C
TIMM10B FEM1B API5 FAM222A RNF38 WDFY3 JDP2 RBBP8 DOCK4 IL5RA SCN8A RNF141 RRM2 ZNF658 VPS4A CLN8 DOK1 TERB1 PLCH1 PIK3R4 PDCD5 TRNAU1AP ABLIM1 ZNF704 SEC62
NUP62CL USP42 TTC12 MRPS11 PYCR3 SLC35B1 CYB561D1 TLCD4 MTRNR2L4 USP16 RIT1 GAS1 CYB561D2 SLC25A28 MEGF10 DDAH2 SYTL2 SNRPC PYCR1 EEF1AKMT2 SRGAP2C RHOBTB3 THAP1 TEP1 SENP7
PRDM8 TPGS1 SPTBN1 GUSB CPSF1 ALOXE3 OTUD7B ANP32B NDUFV1 AKT3 SPTBN4 ATP5MJ SUV39H2 SLC6A13 DDX23 NUMBL CNOT2 ZNF699 TEX9 ZNHIT1 MASTL KCNAB2 SPATA4 VARS1 EDEM2
LARP4 NUDT9 PTRHD1 CASP9 PDCD1LG2 ETV2 SLC11A2 CES2 GALNT1 SSC4D KCTD1 PRELID1 AARS1 PSMD14 SLC27A6 CACNA1S INO80B-WBP1 CTSD TJP2 ARHGAP31 NDST1 DHRS7 SLF2 SLC1A4 ZKSCAN2
UBAP1 STAM2 BPNT1 BHLHE41 PHF2 ARPC1A TCEAL4 DDX46 UBXN11 DNAJC13 JHY DHFR PLD1 PPM1L ARHGAP42 MNT SYDE1 TFB1M KIAA0319 KCNJ11 PMEL XIAP NDUFAF8 ZNF264 WDR90
PPP2R1A TENT5C TAX1BP3 EML5 C12orf60 ADGRE2 ESS2 PTBP3 ZBTB25 ZNF235 GIN1 ZDHHC2 PIH1D2 TTC3 ZSCAN9 ST8SIA6 INF2 PPP1R18 PGAM5 EP400P1 LAMTOR1 C7orf25 MTA3 PRPSAP2 CDK5RAP3
SGO2 WBP1L SMIM19 RBM34 WDR74 STX4 LNP1 C1orf56 CDK2AP2 RNF169 NAA50 COX20 STX7 NECTIN1 PEDS1 CTR9 NIT2 CLK4 TXNDC11 CGB7 RPAP3 RAE1 DRG2 MARCHF7 MRPS9
PYGO2 ADPRS PAF1 FTSJ3 ABCF3 ISCA2 DPY30 WDR83 COX4I1 IL18 PATJ COG8 IFRD1 CEMP1 FAF1 CYTH2 RPF2 H6PD PISD USP1 NDUFS5 STX18 CFAP36 SUN1 POU2F1
MST1R MITF SLC26A11 PHRF1 PCYT2 ESR1 THAP2 DYNLT2 PSMC2 CRKL REEP2 PCNP SPATA20 HOMER1 FBXO2 CRIP2 NUP155 MYBPC2 TOMM7 CCDC9 WFDC10B BEGAIN PAPOLA MYG1 PURB
ECD DIAPH1 GNPNAT1 NCS1 SRRD DCAF12 ZC4H2 AVPI1 C1orf232 CELF1 MAFB ACY1 CCNK BRMS1 AMBRA1 CCNE1 KPNA1 RDM1 THOC2 COL4A1 SEMA7A FBXO38 STARD3NL ABHD15 MCM4
KIF3C MED24 AP5Z1 TMEM9B CASKIN2 RCC1L TZMP1 COQ10B DNAJC19 MGST3 HAUS8 TACC1 COL9A3 CCDC93 FOXH1 RPS13 FLNA CAMKK2 CACNG2 MTCH1 RSRC1 FBL ALDH1B1 C17orf75 ACTL6A
MAPKAPK3 DMC1 SLC7A14 TXN2 C1RL TIMM23B SLC30A3 NRXN2 URI1 TRIP11 NEXN AUH PSMA3 FOXO1 RTL8A LARP1B CRLS1 RALGDS DOCK3 BBS4 GALNT18 XPOT CACYBP CAMLG EEF1D
ADPRH ZNF571 ELF2 ULK3 ABCC5 GTF3A TAB1 BNIP3 TICAM1 PYROXD2 SDF4 FAS KCNB1 CORO1B ANKRD52 RSL1D1 MADD ZNF385A ATP9B PPDPF HIKESHI BMF GRIPAP1 WDR5B MRPL11
CTBS BAIAP2 CHN1 EHD1 SPRR1A NIPSNAP3A FAM53B NFIX PRR12 CDKL5 PLAC9 SHC4 THBD NOXA1 WNT10A NUDT6 RALGAPA2 ZNF750 YME1L1 SUFU LRRC41 ANKUB1 FANCL SMOX MICU2
POLR3GL ST3GAL5 METTL24 ACKR2 PROCR CCDC148 AXIN1 INTS1 PSPC1 ARHGAP5 YIF1A DIAPH2 SARS2 NLRX1 PRPF39 TLNRD1 RPL26L1 LMAN2L ZNF599 CENPH ARHGAP44 IPO4 IFT56 CROT NIFK
FXR2 HIGD1C PTK2B GYG1 PPTC7 PROKR1 ZNF12 OVOL1 SIM2 G6PD GTF3C6 LEO1 NUDT4 TRAF2 TMTC3 ELP4 SEPHS1 MX2 ZNF543 AFF1 CDC25A TRAPPC2B GALNS ZW10 TUBD1
MELK CHLSN COQ7 SNX32 PLCG1 GPSM3 POGK POGLUT1 AVL9 EOLA2 ERCC1 DLG1 ELP5 ATP5PF LRP5 CHMP3 ELOA EFR3B MAPK9 SOS1 DYNC2H1 NIBAN2 ATG2B AMZ2 DCBLD2
KPTN TAF6 EIF4A2 CTPS2 SLC35D1 TBCE SH2B2 SACK1A WNT7A LDHA FAT1 ZNF148 CFAP119 PMAIP1 SPCS1 CCDC125 LRP1 ZNF622 SEC24D MAP2K4 PSMD13 DDX4 RTEL1 RDH14 L3MBTL3
PSMD2 BMAL1 ATP5F1C RPL27A TRMT5 FLVCR1 TPK1 TTLL1 BCAR3 SUPT6H BATF3 RNF145 ASXL1 PRR4 ABCG2 CCT8 CDCA7L KIAA1586 MRPS18C MCEE RETREG3 SMC3 PI4KB RNF168 NFKBIZ
CTNND2 BOK FBXW5 XPO4 TTC39C ASB13 IFI27L1 CFAP99 AP4B1 MINDY3 RFX7 RTN4 PRSS35 OPHN1 MON1B MARS1 MAGOHB PHF19 DUSP8 CCDC47 CCR10 ZNF180 ARL2 CCNO RPP38
CPSF7 HSPA12A LYSMD2 ST8SIA4 SRGAP2B RSU1 TOP6BL SNAPC2 PBLD STC2 MGAT2 ETNK1 JRKL ZNF84 TRMT61A IBA57 KIAA1191 TRIM44 CAB39 FAM219A CDKL3 HEXD MSI2 ZNF439 TEX30
SOHLH2 BAP18 ENTPD5 BET1 IL11RA MAN1C1 RTKN2 FN3KRP KANSL1 MAFA ALG9 SLC45A4 SUPT3H NAA40 AMACR DDRGK1 ZNF316 C20orf96 LEP PLA2G4C CHTF18 DENND2D LONP2 ZNF526 ADGRL3
ATP2B1 COMMD3-BMI1 PNO1 YY1AP1 TTLL4 SMIM12 BCR ADRB1 PRDM11 SENP1 AKAP10 SRRM2 MIMS1 RAB38 CRELD1 PRR5-ARHGAP8 MTCL1 ZC3HAV1 MTRF1L PIP4K2A TIFA SLC9A8 SOCS4 UBE2G1 IMPA1
ZNF410 GMCL1 FBXW9 COPE DNM2 CDYL2 ZDHHC16 HGH1 RAB11FIP1 SLC46A3 ZNF485 SLTM TRAPPC6B FAM185A VPS33A DPP9 RHOBTB1 TNIP2 FBXL14 WDR26 DYNLT5 KCTD15 FAM227B ETFRF1 RNF19B
CALM1 PPOX SAT1 ADAT1 ERF DGKE CEP162 PXT1 PSMB4 DPH7 SLC9A5 OFD1 TECPR1 GNA13 MACIR ATG4D EVL ARIH2 CPTP CEP192 GABRE ABHD14A-ACY1 TRIM47 BLVRA CEP89
METTL1 IFT80 ST6GALNAC4 PSEN1 SLC25A26 RTKN NDUFA13 DRC10 CEP112 KIF27 USP33 ZBED5 IQGAP3 UPF3B NICOL1 KIAA0825 POGLUT2 NOM1 DENND6A FA2H ARSD POLG CNBD2 CFAP210 ARAF
VCPIP1 MCFD2 CLEC1A SAP18 RRBP1 ZNRF3 PLPBP CLTB NSMAF SETD5 FBXW4 IPO7 ZNF81 COA7 CDYL BAHCC1 RBPJL ZDHHC17 IPPK TUBE1 UBE2O PRUNE2 PSMD1 PTPN18 SLC25A40
FAM162A MTR PDK3 ARF6 DNAJC21 ACAA2 HINT2 RPLP0 SPAST WNT9B ENSA HIRA ICE2 NTAQ1 MOB1A PREPL TSC22D1 ABHD14A BACH2 BLTP3A DAB2IP HDAC1 ZYG11B DNAL4 SYK
VPS51 SHQ1 ZNF740 HDLBP AFAP1L2 C1orf35 SAPCD2 NCBP2AS2 ST6GALNAC3 ARPIN GPR180 MYBL1 SLU7 OVCA2 C19orf44 CCDC82 EXOG ROMO1 TWF1 YAE1 USP24 CDC37L1 ACO1 DBI ICAM1
HFE ASTN2 ACER1 IQSEC1 SEC24B RPL13A TYW1B MED14 FARS2 SERTAD4 COL1A2 CSK PPP1R14C CABLES2 SPESP1 KREMEN1 SKP2 HMG20A BBS7 ZNF251 ADAMTSL5 CUL4A RAB32 EXOSC3 RAD54L2
POLR3C ISL2 USP2 STAG2 SPOP TSTD2 ZNF384 SLC25A21 RAB30 TRAK2 BLCAP COPS7A TMEM229B RPP30 LRRC7 SENP5 CAPG MRPL10 BSCL2 ZNF521 PKP2 AAGAB TSPAN14 LIAT1 GPR83
CLP1 GRXCR2 TENT4A TCF12 SLC66A2 MTA1 PHF20L1 EIF4G3 PAFAH1B2 GPX1 PDAP1 AKAP3 FAM193B MARCHF6 SDHB CERCAM MRPL33 MVB12B GBA1 SAMM50 FAM234A GOLGA7B ARMC9 NR6A1 ATAD1
FBXO5 ANKRD13D ZNF365 NOP16 DNASE1L2 DDX19B RAP1A FKBPL DGAT2 HEXB ST7 C2CD3 LARP1 BLZF1 NPHP3 CYP1A1 TMOD2 ANKRD24 SLC35B2 SLC35B3 PARP1 TBX2 TTC16 TNFRSF10B NOP9
ZMIZ2 POLE AHNAK TMTC2 NXPH4 CWC27 ZNF17 GORASP2 SLC9D1 DENND3 MAP1LC3A CBY1 TMEM147 MROH1 BOLA3 THAP8 NUBP2 SOX9 TNPO2 PTPRK SPINDOC RPL10 NXPE3 TMEM14B TFAP2A
PUS7L EGFR VCP FANCB ATP6V1C1 NT5E URGCP-MRPS24 ZNF134 MFSD12 GNB2 CYB561A3 DNASE2 NEURL4 ST3GAL1 MAGEA12 KIF2C MRPL9 KCTD12 CCDC137 ARMC2 PAFAH2 ALG2 SNIP1 SPEN WWC2
RCCD1 NBEAL2 ZNF138 YPEL1 TSSK3 ERICH6B POLR1B TOP3A SLC25A3 PLK3 GTF2A1 NUFIP1 CD2BP2 ZBTB46 C19orf33 BTBD1 NOL7 NQO2 CCDC171 UTS2B ARHGEF17 SPPL2A SYVN1 DARS2 SLC22A15
ODAD1 DNAL1 INTS9 CCDC28A HELLS ACADVL TMEM145 NEK4 MSH4 PLAGL2 MPC2 PLSCR1 PRDM15 METRN LSM5 TAP1 ARV1 DNAJC11 SMAD7 ZNF697 VPS13C DOCK6 PPM1D SNX17 INTS13
NEDD8 MTRES1 DBT GLI1 RCE1 ME2 TSPAN3 KCNK5 ERICH1 TRIM68 C9orf85 ABHD11 PEPD HACD3 ANKRD13A CCNF NOP58 CXorf38 BLM MED20 RPL3L CARD19 STAG3 EEF1A1 UFSP1
IREB2 SPHK2 DTD2 MFAP3 KRAS POLR1A DDX17 INKA2 ZNF324 TRIAP1 SHLD3 FAM149B1 SLC7A10 RB1CC1 COQ8B UBIAD1 MLLT10 CEP350 NEIL3 SNAP47 RPL14 CDK11A RBPJ ST7L MEF2D
PSMD8 BECN1 DIDO1 TNRC18 POLA1 METTL25B NAIF1 PIMREG GHRHR EXOSC9 KIF16B SNAP29 ZNF212 ANKRA2 ZCCHC24 ZNF248 RPGR SIAH2 MICALL1 EZH2 RTN1 GEMIN7 CAD COG5 ASTE1
ATP5F1B S100A13 PHC2 TMEM158 WDR19 DR1 MOCS2 DNMBP SNTG1 FOXRED1 PGPEP1 PHLDB2 ELOVL1 CKS2 TMEM94 CITED2 SHKBP1 LCE1E CCDC50 CSTF3 CCDC142 HAX1 MDM4 TMEM106A ZNF343
FST NUTF2 TEDC1 MET ZNF781 TSGA10 GMPPB GRK5 BMP2K ACTA2 NFIA PIWIL2 SYNE2 CDC27 WAC KIF4A PLEKHA1 NAT9 LCMT2 DHX15 TDG MAT2B TTC9C ARHGAP45 NBL1
TAP2 TMED8 SDF2 ZBTB48 NDUFC1 MARCHF9 GDPD4 TAF10 ZNF829 LRIG2 CAMK2N2 GPBP1 PDK1 RRP12 PHPT1 CSNK2B ARMH1 METTL9 SLCO5A1 RAP2A TAFAZZIN SNRPD1 USP9X IDH3B ADAM30
DDIAS OTUD4 KLHL20 DYM LGALS1 ACAT2 KMT2A CEP68 CLPP WDR11 SYNJ1 SLC31A2 IDE RIOK3 NCOA6 TBC1D19 C2CD5 MYOF ALKBH5 ZNF181 TMEM167B UBE2D4 F3 TMEM223 FBXW7
ARHGEF3 FKBP1A CDK2AP1 CLCN2 SHBG PLEKHH2 ARL8B KATNAL2 NOB1 MTHFR TRMT6 XPR1 USP19 RIMS2 CAPN7 RNF13 PHB2 TOP2B PLEC UBE3D GLO1 ZNF280D ATP5PB CDC20B CFAP95
H2BC17 SECISBP2L SF3B5 PARP8 NFS1 KIF23 PCSK6 ETV1 SAFB ITFG2 XXYLT1 VPS4B VPS13B GPR19 TBC1D12 ARHGAP1 MRPL44 GNS OXSR1 CEP290 ZSWIM6 ZNF830 AMPD2 KLF11 ZFYVE16
SEC61A2 BHLHA9 LINC02881 BMP2 SOD2 BNC2 TMEM232 CRIPT SBNO1 GPAT4 USB1 FOXA3 GALE SYNGR3 TMX1 USP30 MED9 CNOT8 PCNX4 CDKN2A ASCC3 HDHD3 ZNF177 WFS1 CPLANE1
PUSL1 ANKS6 PTEN CCDC15 COX18 MIP TOMM22 ERGIC3 MFGE8 PAGE1 ARF5 TFAP4 CCDC117 MMP24 EIF4B EEF1E1 PC MUC1 VASH1 EAF1 BDH1 ZNF652 ARGLU1 C4orf36 ING5
INO80C LDB1 DDB1 ALG8 MAN2B2 MPZL2 SPRY2 PARD3 MDP1 ANKMY2 SEMA3F WARS2 IMPACT PID1 TMEM38B DYNC1LI2 IFI30 UBQLN2 ATG4A FOXA1 TPR CATSPERD PDSS2 TRPC1 KCNN4
UVRAG RBM12 SF3B4 FBXL9P RNF114 PTPN14 HNRNPA0 MINDY2 IRAK1BP1 ILK SLC39A7 RPS27A LONRF1 TATDN1 MAF1 CMTM6 DAZAP1 FRMD4A F2 SDC1 TOMM5 CCNB1 MAP4 RWDD1 VKORC1L1
TMUB2 CWC22 RITA1 MICAL3 SET BRIX1 PHF20 ARFIP2 SLC25A53 PSMD3 SERINC1 NKIRAS1 PNKD ACAP2 ABHD14B AARS2 CXCL2 CNPPD1 RABGGTB ZNF121 ST3GAL3 CBX3 CAMK2D MISFA MTMR4
LRSAM1 MRPL55 EXOC3L4 PTDSS1 CEP57 ALG5 EGLN2 PNN AHDC1 VWA5B2 DCP1A TSKU PAK6 INPP1 TFCP2L1 ZSCAN31 ADPRM SIRAL1 GLUD1 ARL8A TGIF1 RBM20 RFLNA PTK7 C5orf34
HIPK3 RABGEF1 KARS1 PCMTD1 PLAG1 LRRC75B IGLV3-12 SPRED3 TNS3 SH2D5 POLG2 CWC25 REEP5 MRPL52 PRKDC CRY1 VAV3 SMARCD3 ZNF517 ARL2BP ZNF274 FSD1 DPM1 SLC35E4 PPP1CA
AP4M1 STARD5 PSCA ITGA7 SLC45A3 ZRANB3 RANBP10 MARK4 RALBP1 TIGD2 TTYH3 TMEM126A HECTD2 SPATA2L USH2A BEX1 PKP4 AFG1L SACM1L ATL2 NTN1 ZAR1L BID RARG MLF1
BTBD9 TFG FAU MIEF2 EEF1AKMT4-ECE2 ACOT8 EFL1 ZNF518B SFR1 ZNF558 COA3 MRC1 FBXO8 MXD4 FRMD8 TMEM54 MDH2 PEA15 PAPOLG HNRNPLL HSD17B10 OR10S1 PON3 MED27 NHEJ1
CCDC122 RTP4 TMEM217 NBDY PABPC1L THNSL1 CDK10 CD99 SEL1L2 RIN3 ATP6V1E2 PRKCSH ZBTB14 ZNF561 TMEM129 HOXB2 PRCP ORC5 KBTBD7 UNC119B GCAT TERF2IP NR4A3 NSD1 FAHD1
SYDE2 RASSF8 BAG6 TIMM50 TMBIM1 ELMOD1 DET1 ZNF554 MTX3 PTGER4 CELSR3 NAA20 ZNF219 KCTD19 LSM1 HIF1AN TBC1D8 TULP2 TEAD3 DBR1 GADD45A MRAS NUDT5 TAF4 CARD14
POLR2B DUSP11 ADGRL1 ELAVL1 PTTG1 SPIN1 SLC38A2 PCNX2 ZBTB7C SLC47A1 SLC26A2 FRAT2 SBK1 PCED1A RAB3D TNFAIP8 STRBP NDUFV3 TASOR2 RASSF4 OR5C1 PGBD5 SPAG9 ITGA3 ANTXR1
MCMDC2 BAIAP2L1 TRPM4 NYAP1 FASTKD1 CHSY1 PMEPA1 EEF1E1-BLOC1S5 TRMT10C ACOT9 CAPN5 APOOL B4GALT6 GAPVD1 GPN3 CDK6 GAS2L3 MKLN1 ZNF579 WDR45B PCBD1 KDM6A UTP14A ALAD USP39
ZNF672 NEK11 PLEKHA2 ACCS ZNF383 TMEM237 ATP5F1E DAP3 TMEM127 RALGPS2 H2AC20 PDCD10 IRAK4 PDE7A IFT52 ARL14EP CAP2 TRIM32 TMEM184C CENPI ZNF182 CARF C9 VDR POMZP3
ZNF133 ASPSCR1 RABAC1 PIP5K1C ENDOD1 ZBTB24 RIOK2 DMTF1 EDEM1 TOP1 CIRBP ZNF780A TRIM35 ISL1 ATP1A1 RHOT1 UBR1 ZBTB2 PGLS TSPAN10 POLR2C FBXO4 FECH CERT1 ZNF689
IFIH1 RAP2C MRPL39 CTU1 NABP1 PDIA3 RNASE11 NRIP1 SLC25A33 ENOPH1 FEN1 DENND4B LMO4 SLC25A12 ZNF30 UBE2G2 ADCK1 NMT1 PRDX5 ABCA1 KIF2B GPM6B SF1 CENPS ODF2L
CBLL1 ZNF773 COL19A1 PRKCZ PCDH7 FASTKD4 GNB1L OLFML2A ZNF500 HMGN5 H2AC4 SH3BGR OSBPL2 BTN2A1 PRELID2 PPP1R3E POLR3A GID4 PIGX CDC26 DVL2 RBBP7 SLC10A7 TMEM135 PRR5
ELP3 ZNF341 PRR11 RPL19 ARID1B FUZ LNPEP CCND1 WDR91 GIGYF1 CD47 PDXP LARGE2 SACK1G SFXN1 NSFL1C C2orf92 CNN2 IPO8 NEO1 ARNT TGFBRAP1 UCP2 NUB1 DNAJB5
MGAT4A XRCC4 GALK2 ARHGEF2 CDK17 LPP PMPCB LEPROTL1 BAZ1A TMEM51 NETO2 EXOSC4 CCDC91 CDK14 MTNR1B SMG7 SUPT20H PFN2 MKRN2 C9orf43 PNRC1 SUMO3 BBS9 TFIP11 ATF7IP
GPR160 MTSS1 EOGT PPIL3 PGBD2 BAHD1 ZC2HC1A PRXL2B PPP1R14D YAF2 TRAPPC2L MTMR12 IFI27L2 IRX2-DT RAB9A MDN1 IMMT MBOAT1 PHOSPHO2 DDX11 COG7 PSME2 WDR31 LRRFIP2 UQCRC2
ATPAF1 RMDN2 LRRC36 VWCE EDN1 CXXC5 CNTLN BASP1 NSUN5 HTR3C DMWD TSHZ2 TPM1 ZBTB1 PTPRD RPS18 FLII FYCO1 HAP1 CCDC25 PURG GSDMD FCSK HNRNPDL TMEM187
PER3 TWIST1 EIF3F PLEKHG6 FAM168B PARP16 SP4 CHST7 MT1X PIGP UBE2T GART ALG1 CCNL2 PRM1 POLB NIT1 ZNF638 THOC3 CPLANE2 NOG WWC3 PIP4P1 P4HTM KRT16
SLC17A7 PLEKHO2 LMF1 NINL ARHGEF28 DLD ZNF419 CNN1 L3MBTL1 RAB35 ANKAR GMFB CEP70 KPNA5 PCYOX1 IPO11 H1-2 FYTTD1 MED22 ZNF76 GABBR1 CYFIP1 KDF1 SAXO2 COA1
